Organism: Drosophila melanogaster
Source: FlyEnrichr library GO Biological Process GeneRIF Predicted zscore
Set type: genes predicted for the term from their co-expression with genes already linked to it

Genes (102):
18w, ab, AGO1, Ance, ara, B-H1, bou, bowl, Cad96Ca, Cad99C, chn, ci, Cirl, comm, crb, dac, Dad, dally, Dlish, Dll, Doc2, dpp, drl, ds, dve,
ec, ed, Egfr, elB, emc, en, Eph, esn, exd, eyg, Fas3, fj, fng, ft, fw, fz2, Gfat1, Gli, grh, grn, gukh, hbs, heph, hh, hth,
ihog, Inx2, Inx3, kkv, knk, lbl, mirr, mth, N, nkd, noc, Nrg, Nrx-IV, numb, ogre, pk, PKD, PlexB, Psi, qsm, rn, rols, salm, salr, sano,
sas, sdk, sdt, Sema2b, Ser, shf, shg, sinu, ss, stan, Sxl, TBPH, Ten-a, TfAP-2, ths, tkv, tnc, Toll-7, toy, trn, uif, vari, vg, wg, wnd,
Wnt5, Zyx

Gene list: body morphogenesis (GO:0010171)
